# inclusion body myopathy and brain white matter abnormalities

Organism: Mus musculus
Source: Alliance of Genome Resources disease annotations
Evidence codes: IEA electronic annotation

An inclusion body myopathy with Paget disease of bone and frontotemporal dementia that is characterized by proximal limb girdle muscle weakness affecting the lower and upper limbs and resulting in gait difficulties and scapular winging and that has material basis in heterozygous mutation in the ANXA11 gene on chromosome 10q22.

Associated genes (1):
- Anxa11 (annexin A11): implicated via orthology, IEA based on ANXA11 (Hsa)

Identifier: DOID:0081121
Synonyms: IBMWMA; MSP6; multisystem proteinopathy 6
Parent terms: is a autosomal dominant disease; is a inclusion body myopathy with Paget disease of bone and frontotemporal dementia; is a Leukoencephalopathies
